# PMC4607885-srep15293-s5.xls-T Vs C down-Unnamed 22

Organism: Homo sapiens
Source: Enrichr library Rummagene signatures
Set type: gene sets mined from supplementary tables of open-access papers
Resource: https://rummagene.com/

Labelled down (131):
- TPM1 (tropomyosin 1)
- SLC7A14 (solute carrier family 7 member 14)
- SCG5 (secretogranin V)
- RAMP1 (receptor activity modifying protein 1)
- LGALS1 (galectin 1)
- AKT3 (AKT serine/threonine kinase 3)
- S1PR3 (sphingosine-1-phosphate receptor 3)
- SP140 (SP140 nuclear body protein)
- SMIM3 (small integral membrane protein 3)
- NECTIN1 (nectin cell adhesion molecule 1)
- MYL9 (myosin light chain 9)
- NHLH1 (nescient helix-loop-helix 1)
- HTR3A (5-hydroxytryptamine receptor 3A)
- ATP11C (ATPase phospholipid transporting 11C (ATP11C blood group))
- TIMP1 (TIMP metallopeptidase inhibitor 1)
- SERPINA3 (serpin family A member 3)
- IL1B (interleukin 1 beta)
- LCE3B (late cornified envelope 3B)
- MTMR11 (myotubularin related protein 11)
- CDCP1 (CUB domain containing protein 1)
- LOXL1 (lysyl oxidase like 1)
- CLCN6 (Cl-/H+ antiporter 6)
- KRT6A (keratin 6A)
- ANGPTL4 (angiopoietin like 4)
- PDE10A (phosphodiesterase 10A)
- EFNB1 (ephrin B1)
- SPINK14 (serine peptidase inhibitor Kazal type 14 (putative))
- HSD17B2 (hydroxysteroid 17-beta dehydrogenase 2)
- TRIM46 (tripartite motif containing 46)
- TPPP (tubulin polymerization promoting protein)
- HDAC11 (histone deacetylase 11)
- NME5 (NME/NM23 family member 5)
- FARP1 (FERM, ARH/RhoGEF and pleckstrin domain protein 1)
- PLAAT3 (phospholipase A and acyltransferase 3)
- MT2A (metallothionein 2A)
- SELENOP (selenoprotein P)
- ANTXR2 (ANTXR cell adhesion molecule 2)
- DISP2 (dispatched RND transporter family member 2)
- CXCL1 (C-X-C motif chemokine ligand 1)
- NAP1L2 (nucleosome assembly protein 1 like 2)
- TGFBR2 (transforming growth factor beta receptor 2)
- THBS4 (thrombospondin 4)
- CCL20 (C-C motif chemokine ligand 20)
- UCHL1 (ubiquitin C-terminal hydrolase L1)
- KRT6B (keratin 6B)
- SPRR2G (small proline rich protein 2G)
- ERCC1 (ERCC excision repair 1, endonuclease non-catalytic subunit)
- MRGPRX3 (MAS related GPR family member X3)
- LRG1 (leucine rich alpha-2-glycoprotein 1)
- ASB14 (ankyrin repeat and SOCS box containing 14)
- PCDHA9 (protocadherin alpha 9)
- LCE3A (late cornified envelope 3A)
- CRKL (CRK like proto-oncogene, adaptor protein)
- SHISAL2B (shisa like 2B)
- CHST13 (carbohydrate sulfotransferase 13)
- PPBP (pro-platelet basic protein)
- PADI3 (peptidyl arginine deiminase 3)
- TMEM217 (transmembrane protein 217)
- CXCL3 (C-X-C motif chemokine ligand 3)
- FBXO2 (F-box protein 2)
- PGF (placental growth factor)
- BNIP3 (BCL2 interacting protein 3)
- MGAM (maltase-glucoamylase)
- KRT6C (keratin 6C)
- TBX6 (T-box transcription factor 6)
- CPT1A (carnitine palmitoyltransferase 1A)
- LCE3D (late cornified envelope 3D)
- ITGA1 (integrin subunit alpha 1)
- DNAJC12 (DnaJ heat shock protein family (Hsp40) member C12)
- MATN3 (matrilin 3)
- PFN2 (profilin 2)
- ADAMTSL4 (ADAMTS like 4)
- SPRR2A (small proline rich protein 2A)
- MT1X (metallothionein 1X)
- CTSC (cathepsin C)
- CST6 (cystatin E/M)
- GLRX (glutaredoxin)
- MMP10 (matrix metallopeptidase 10)
- NKX2-5 (NK2 homeobox 5)
- PAPSS2 (3'-phosphoadenosine 5'-phosphosulfate synthase 2)
- ROBO4 (roundabout guidance receptor 4)
- RHOBTB2 (Rho related BTB domain containing 2)
- SPRR2D (small proline rich protein 2D)
- PITPNC1 (phosphatidylinositol transfer protein cytoplasmic 1)
- PYY (peptide YY)
- PDLIM7 (PDZ and LIM domain 7)
- MMP1 (matrix metallopeptidase 1)
- WTIP (WT1 interacting protein)
- SACK1A (scaffolding CK1 anchoring protein A)
- SPRR2B (small proline rich protein 2B)
- TMEM217B (transmembrane protein 217B)
- DNAJC22 (DnaJ heat shock protein family (Hsp40) member C22)
- TUBB3 (tubulin beta 3 class III)
- SALL2 (spalt like transcription factor 2)
- PCDHA7 (protocadherin alpha 7)
- SYDE1 (synapse defective Rho GTPase activating protein 1)
- TMCC3 (transmembrane and coiled-coil domain family 3)
- PROCR (protein C receptor)
- IL33R (interleukin 33 receptor)
- RAB6B (RAB6B, member RAS oncogene family)
- SGPP2 (sphingosine-1-phosphate phosphatase 2)
- AHNAK2 (AHNAK nucleoprotein 2)
- SP140L (SP140 like nuclear body protein)
- PCDHB6 (protocadherin beta 6)
- PYY3 (peptide YY 3 (pseudogene))
- PKN3 (protein kinase N3)
- TRIM9 (tripartite motif containing 9)
- ARR3 (arrestin 3)
- P4HA2 (prolyl 4-hydroxylase subunit alpha 2)
- SPRR2E (small proline rich protein 2E)
- FAM3B (FAM3 metabolism regulating signaling molecule B)
- LCE3E (late cornified envelope 3E)
- TUBB6 (tubulin beta 6 class V)
- BOK (BCL2 family apoptosis regulator BOK)
- HEXIM1 (HEXIM P-TEFb complex subunit 1)
- ITGA5 (integrin subunit alpha 5)
- ELL2 (elongation factor for RNA polymerase II 2)
- PEAR1 (platelet endothelial aggregation receptor 1)
- CHGB (chromogranin B)
- UCN2 (urocortin 2)
- CELF6 (CUGBP Elav-like family member 6)
- SPRR2F (small proline rich protein 2F)
- SMTN (smoothelin)
- BLMH (bleomycin hydrolase)
- EPGN (epithelial mitogen)
- MRGPRX2 (MAS related GPR family member X2)
- CXCL2 (C-X-C motif chemokine ligand 2)
- LCE3C (late cornified envelope 3C)
- FAM110C (family with sequence similarity 110 member C)
- LTBP2 (latent transforming growth factor beta binding protein 2)
- SPOCD1 (SPOC domain containing 1)

Study: PMC4607885
